Malignant hyperthermia
Homo sapiens, Enrichr library Jensen DISEASES

Set type: genes associated with a disease
Resource: http://diseases.jensenlab.org/

Genes (28):
- ATP2A1 (ATPase sarcoplasmic/endoplasmic reticulum Ca2+ transporting 1)
- ATP5ME (ATP synthase membrane subunit e)
- CACNA1S (calcium voltage-gated channel subunit alpha1 S)
- CACNA2D1 (calcium voltage-gated channel auxiliary subunit alpha2delta 1)
- CACNB1 (calcium voltage-gated channel auxiliary subunit beta 1)
- CACNG1 (calcium voltage-gated channel auxiliary subunit gamma 1)
- CALM1 (calmodulin 1)
- CALM2 (calmodulin 2)
- CALM3 (calmodulin 3)
- CASQ1 (calsequestrin 1)
- CYP2A7 (cytochrome P450 family 2 subfamily A member 7)
- FKBP1A (FKBP prolyl isomerase 1A)
- FKBP1C (FKBP prolyl isomerase family member 1C)
- JSRP1 (junctional sarcoplasmic reticulum protein 1)
- KANTR (KANTR integral membrane protein)
- KBTBD13 (kelch repeat and BTB domain containing 13)
- MB (myoglobin)
- MGAM (maltase-glucoamylase)
- PIK3C2A (phosphatidylinositol-4-phosphate 3-kinase catalytic subunit type 2 alpha)
- QDPR (quinoid dihydropteridine reductase)
- RYR1 (ryanodine receptor 1)
- RYR2 (ryanodine receptor 2)
- SCN4A (sodium voltage-gated channel alpha subunit 4)
- SELENON (selenoprotein N)
- SNRNP27 (small nuclear ribonucleoprotein U4/U6.U5 subunit 27)
- TFDP3 (transcription factor Dp family member 3)
- TRDN (triadin)
- XK (X-linked Kx blood group antigen, Kell and VPS13A binding protein)
